Organism: Danio rerio
Source: Alliance of Genome Resources curated wild-type expression
Aspect: zebrafish anatomy

Genes expressed here (14):
- adra2a (adrenoceptor alpha 2A): (Adult, immunohistochemistry) PMID:18300261
- atoh1b (atonal bHLH transcription factor 1b): (Juvenile:Days 30-44, RNA in situ) PMID:20388506; (Larval:Days 14-20, RNA in situ) PMID:20388506; 1 more
- slc1a3b (solute carrier family 1 member 3b): (Adult, RNA in situ) PMID:19371731
- gabra1 (gamma-aminobutyric acid type A receptor subunit alpha1): (Adult, immunohistochemistry) PMID:18633686
- pvalb7 (parvalbumin 7): (Adult, immunohistochemistry) PMID:19371731
- gad2 (glutamate decarboxylase 2): (Adult, immunohistochemistry) PMID:18633686
- st8sia2 (ST8 alpha-N-acetyl-neuraminide alpha-2,8-sialyltransferase 2): (Adult, RNA in situ) PMID:18095350
- fabp7a (fatty acid binding protein 7, brain, a): (Adult, RNA in situ) PMID:19371731; (Adult, immunohistochemistry) PMID:19371731
- st8sia4 (ST8 alpha-N-acetyl-neuraminide alpha-2,8-sialyltransferase 4): (Adult, RNA in situ) PMID:18095350
- nes (nestin): (Larval:Days 21-29, RNA in situ) PMID:17651502
- atoh1c (atonal bHLH transcription factor 1c): (Larval:Days 14-20, RNA in situ) PMID:20388506; (Adult, RNA in situ) PMID:20388506; 1 more
- atoh1a (atonal bHLH transcription factor 1a): (Larval:Days 14-20, RNA in situ) PMID:20388506
- aldoca (aldolase, fructose-bisphosphate C, a): (Adult, immunohistochemistry) PMID:19371731
- gabbr1a (gamma-aminobutyric acid type B receptor subunit 1a): (Adult, immunohistochemistry) PMID:18633686

Further genes annotated to more specific terms (1):
inaa

Structure: molecular layer valvula cerebelli
Portion of tissue which is part of the valvula cerebelli and contains neuronal cell bodies.
Identifier: ZFA:0000913
Parent terms: is a anatomical entity; is a portion of tissue; part of valvula cerebelli
Child terms with annotated genes: parallel fiber (1)
